NR2C1 (nuclear receptor subfamily 2 group C member 1)
Homo sapiens, RegNetwork

Targets (6):
AR, ESR1, HDAC3, HDAC4, NR2C2, NRIP1
